Gene list: RAPGEF2
Species: Homo sapiens
Database: Harmonizome dataset Pathway Commons Protein-Protein Interactions
Description: Rap guanine nucleotide exchange factor (GEF) 2. Members of the RAS (see HRAS; MIM 190020) subfamily of GTPases function in signal transduction as GTP/GDP-regulated switches that cycle between inactive GDP- and active GTP-bound states. Guanine nucleotide exchange factors (GEFs), such as RAPGEF2, serve as RAS activators by promoting acquisition of GTP to maintain the active GTP-bound state and are the key link between cell surface receptors and RAS activation (Rebhun et al., 2000 [PubMed 10934204]).[supplied by OMIM, Mar 2008] (NCBI Entrez Gene Database, 9693)
Link: http://www.ncbi.nlm.nih.gov/gene/9693
Set type: interacting protein
Association: protein-protein associations from low-throughput or high-throughput protein-protein interaction data
Measurement: association by data aggregation

Genes (93):
AMOT, AMOTL1, AMOTL2, ARID1A, ATP5IF1, CAD, CCDC85C, CDC37, CHTF18, CPSF1, CPSF6, CPVL, CTNNB1, DDX3X, DHX30, DIAPH1, EPRS1, ERP44, FASN, HNRNPK, HNRNPL, HNRNPU, HNRNPUL1, HRAS, HSP90AA1,
HSPA1B, HSPA4, HSPA4L, HSPH1, HYOU1, KIF5A, KIF5B, LATS1, LIN7C, LLGL1, LLGL2, MAGI1, MAGI2, MCMBP, MOB4, MPDZ, MYO10, NEDD4, NEDD4L, NF2, NHERF2, NIPSNAP1, NIPSNAP2, NUDT21, PALS1,
PARD3, PARD6B, PARD6G, PATJ, PDLIM7, PHB2, POLR2A, POLR2B, POLR2C, POLR2E, POLR3A, PPP1CA, PRKCI, PRKCQ, PRPF8, PTPN14, RALGDS, RAP1A, RAP2B, RAPGEF6, RPAP2, RPAP3, RPS3A, SMARCC1, SPP1,
SQSTM1, SRSF7, STUB1, TEAD3, THRAP3, TP53BP2, UBC, URI1, WBP2, WWOX, YAP1, YBX1, YWHAB, YWHAE, YWHAG, YWHAH, YWHAQ, YWHAZ
